Organism: Homo sapiens
Source: miEAA, NPInter mature

microRNAs (13):
- hsa-miR-611
- hsa-miR-648
- hsa-miR-24-2-5p
- hsa-miR-4305
- hsa-miR-1197
- hsa-miR-373-3p
- hsa-miR-216a-3p
- hsa-miR-532-3p
- hsa-miR-3117-3p
- hsa-miR-100-3p
- hsa-miR-1-3p
- hsa-miR-4284
- hsa-miR-206

microRNA set: PIR
